Transcription factor: ARID3A (AT-rich interaction domain 3A)
Species: Homo sapiens
Database: ChEA3 tissue library, other lower GI
Content: genes co-expressed with the factor in samples of this tissue

Co-expressed genes (300):
FGFR3, CELF3, CHST13, VSTM2B, CHGA, PLAGL2, MAMDC4, FOXP4, PAX4, COL2A1, CEBPA, P2RX1, NCAM1, HPN, FOXA1, PPIAP22, INSM1, CYP2W1, ARHGEF10L, NYNRIN, PADI2, C2orf72, ST6GAL1, NEUROD1, KIF1A,
PARP1P1, C1QL2, GPR119, MYO7A, ERBB2, HIF3A, RP3-407E4.3, CRYBA2, HIC2, NOL4L, SNRPEP2, THRB, PPY, ERBB3, GPR148, RFLNA, FGFR4, EEF1A1P5, GATA6, F7, SHISA7, SCGN, PLEKHA6, IGSF3, OSBP2,
RP1-241P17.4, RIMS4, CTD-2287O16.1, NACA3P, AGT, FEV, MYOM3, FRZB, FOXF2, POFUT1, AC090498.1, C19orf84, HNF4A, GRIK4, ITM2C, NYAP1, TUBB2B, PRDM11, FN3K, EGF, CACNA2D2, CNNM4, PRXL2B, LRP5, AMACR,
PTPRF, RP1-161N10.1, COL27A1, CLIC6, C3orf22, GPR142, NEO1, ALDH1B1, RPL31P28, LRATD1, ZFTA, SSTR3, NEURL1, ISX, RPL7P1, HMX3, IGF2BP1, NECTIN1, IGSF9B, RP11-570P14.1, PVR, MUC17, ACTL6B, PLPPR3, IL22RA1,
ACTC1, GFRA3, FMO1, SOX9, ATP9A, BTBD17, SYT13, HNF1A, ADGRB2, CACNG5, ATP1A3, ACVR1B, MYBPHL, GCG, IGSF9, HEPACAM2, GPC3, RBBP4P5, FOXO6, SSTR5, VSTM2L, TTR, TTYH2, RNF224, IGLON5,
HEPH, RIMS3, SLC7A10, EVPL, BAHCC1, CTB-60B18.23, WSCD2, IGDCC4, ERHP1, FNDC1, AGRN, WIF1, ALDH18A1, SLC39A5, PHOX2A, TFEB, ELAVL3, HMX2, TNRC18, EEF1A2, KANK4, RPS23P8, RET, PKLR, CIB2,
FBXO2, JPH2, PKD1P5, DHRS7C, ANKRD63, IGF2BP2, B3GNT3, SLC19A3, STARD10, HNRNPA3P16, CACNA1E, MYT1, TSPAN18, MRPS21P1, RPL7P3, NEUROG3, RARRES1, PITX2, CASR, NEU1, GRIK5, RAB29, MTSS1, CLDN2, CTSA,
EPPK1, SULT1C2, DNMT3A, TUBB8P6, CDX2, GYG2, ZNF395, IGSF1, MAPK13, EPHB2, ADGRG1, RAB3D, PYY, ABR, SIPA1L3, NELL1, GDNF, TACC2, WNK2, VSTM2A, NOL4, SLC7A7, RP3-407E4.2, ENC1, TCF21,
AC005014.5, SCPEP1, TTYH3, EEF1A1P15, NHSL1, RXRA, ZFPM1, POU3F4, RP13-395E19.2, ARID1A, SLC18A3, ABCC6, RP3-422G23.4, CPLX2, SNRNP200, LRRC3, BCOR, TPH1, TSPAN7, CUBN, PHOX2B, MELTF, GSE1, LLPAC-136A2.1, CILK1,
UPK3A, NKX2-3, RENBP, DCAF7, TRIM71, OBSCN, MYORG, NEDD4L, MSNP1, CDHR5, COL16A1, ST14, AP000593.5, AC007325.2, PCSK1, ZNF827, SLC17A5, CBX2, CHGB, IGFALS, CEL, CELP, PPP1R3B, PITX1, RAP1BP1,
KCNQ2, CAMKV, SLC5A6, HADH, CFL1P4, TMEM164, FZD7, HS6ST1P1, PNMA3, COLEC12, PRRC2B, UNC5CL, THRA, GNS, CAMK2N1, CAMSAP3, ALDH5A1, MYH14, GNAI2P1, CLDN19, ZFP36L2, MYOM1, LDB3, MUC13, HNRNPA1P46,
LCN9, SCN4B, TLE2, PABPC1, PIK3C2B, PABPC1P10, RAVER1, XPNPEP2, SEMA6A, SERPINA1, PRPH, USH1C, BRPF3, NOS1, SLC9A3, FLRT3, TMEM45B, TLE3, ACTA1, TNS3, EFNB1, NRARP, CLIC1P1, FURIN, AC009014.3
